Compounds and their targets, Probes & Drugs
Organism: Homo sapiens

Piperidine derivative 1: SLC6A4 (biochemical pActivity 7.72)
PD093046: SLC6A4 (biochemical pActivity 7.75); HRH3 (biochemical pActivity 7.52)
PD092672: SLC6A4 (biochemical pActivity 7.75); HRH3 (biochemical pActivity 8.25)
PD093368: SLC6A4 (biochemical pActivity 7.77); HRH3 (biochemical pActivity 7.89)
PD090915: SLC6A4 (biochemical pActivity 7.7; cellular pActivity 6.84)
JNJ-42253432: SLC6A4 (biochemical pActivity 7.7; cellular pActivity 7.8); P2RX7 (biochemical pActivity 7.05; cellular pActivity 7.8); SLC6A3 (biochemical pActivity 6.54)
PD092686: SLC6A4 (biochemical pActivity 7.8); HRH3 (biochemical pActivity 8.66)
PD092961: SLC6A4 (biochemical pActivity 7.81)
PD093060: SLC6A4 (biochemical pActivity 7.82); HRH3 (biochemical pActivity 6.29)
PD092682: SLC6A4 (biochemical pActivity 7.82); HRH3 (biochemical pActivity 7.96)
PD093024: SLC6A4 (biochemical pActivity 7.85); HRH3 (biochemical pActivity 7.4)
PD093350: SLC6A4 (biochemical pActivity 7.89); HRH3 (biochemical pActivity 7.51)
PD092688: SLC6A4 (biochemical pActivity 7.89); HRH3 (biochemical pActivity 8.08)
PD090938: SLC6A4 (biochemical pActivity 7.89; cellular pActivity 6.4); HTR1A (cellular pActivity 7.81)
PD181303: SLC6A4 (biochemical pActivity 7.9)
PD093326: SLC6A4 (biochemical pActivity 7.92); HRH3 (biochemical pActivity 7.77)
PD090921: SLC6A4 (biochemical pActivity 7.95; cellular pActivity 7.35); HTR1A (cellular pActivity 7.34)
PD092668: SLC6A4 (biochemical pActivity 7.96); HRH3 (biochemical pActivity 8.08)
PD090946: SLC6A4 (biochemical pActivity 7.9; cellular pActivity 6.36); HTR1A (cellular pActivity 7.71)
PD179856: SLC6A4 (biochemical pActivity 8.0)
PD090767: SLC6A4 (biochemical pActivity 8.0); HTR1A (cellular pActivity 7.46)
PD090925: SLC6A4 (biochemical pActivity 8.02; cellular pActivity 7.55); HTR1A (cellular pActivity 7.75)
PD217369: SLC6A4 (biochemical pActivity 8.04); HTR2A (biochemical pActivity 8.18); KCNH2 (biochemical pActivity 6.19)
N-Methyl Fluoxetine hydrochloride: SLC6A4 (biochemical pActivity 8.08); HRH3 (biochemical pActivity 5.18)
PD090931: SLC6A4 (biochemical pActivity 8.08; cellular pActivity 7.82); HTR1A (cellular pActivity 7.18)
PD093016: SLC6A4 (biochemical pActivity 8.09); HRH3 (biochemical pActivity 7.85)
PD090919: SLC6A4 (biochemical pActivity 8.09; cellular pActivity 7.16); HTR1A (cellular pActivity 7.06)
PD093050: SLC6A4 (biochemical pActivity 8.1); HRH3 (biochemical pActivity 6.84)
PD093048: SLC6A4 (biochemical pActivity 8.14); HRH3 (biochemical pActivity 5.96)
PD093032: SLC6A4 (biochemical pActivity 8.14); HRH3 (biochemical pActivity 8.02)
PD093342: SLC6A4 (biochemical pActivity 8.14); HRH3 (biochemical pActivity 8.55)
PD090935: SLC6A4 (biochemical pActivity 8.14; cellular pActivity 6.96); HTR1A (cellular pActivity 7.53)
PD090917: SLC6A4 (biochemical pActivity 8.14; cellular pActivity 7.15); HTR1A (cellular pActivity 6.86)
PD090944: SLC6A4 (biochemical pActivity 8.15; cellular pActivity 6.89); HTR1A (cellular pActivity 8.46)
PD090913: SLC6A4 (biochemical pActivity 8.16; cellular pActivity 7.36); HTR1A (cellular pActivity 6.79)
PD093348: SLC6A4 (biochemical pActivity 8.17); HRH3 (biochemical pActivity 7.89)
PD182946: SLC6A4 (biochemical pActivity 8.18)
PD093014: SLC6A4 (biochemical pActivity 8.19); HRH3 (biochemical pActivity 8.06)
PD090923: SLC6A4 (biochemical pActivity 8.1; cellular pActivity 7.49); HTR1A (cellular pActivity 6.4)
PD093332: SLC6A4 (biochemical pActivity 8.23); HRH3 (biochemical pActivity 8.01)
